464 genes up-regulated by SARS-CoV-2 infection in Vero E6 cells from GSE153940
Homo sapiens, Enrichr library COVID-19 Related Gene Sets 2021

Study: GSE153940
Set type: gene sets from coronavirus studies: infection signatures, host interactors and screen hits
Resource: https://maayanlab.cloud/covid19/

Genes (412):
AAR2 ABCC1 ABL2 ABT1 ABTB2 ACSF3 ADAM15 ADAMTS1 ADCY7 AEN AFF1 AGO2 AIP AKAP1 AKAP13 AMBRA1 AMOTL1 AMOTL2 AMPD2 ANKLE2 ANKRD11 ANKRD13B ANKS1A ARFGAP1 ARHGAP17
ARHGAP6 ARHGEF10L ARHGEF17 ARHGEF28 ARHGEF5 ARID1A ARID3A ARID4B ARL5B ASAP2 ASB6 ASPNAT ASXL1 ATF3 ATF4 ATG4B ATP23 ATP6V1H ATP8B2 ATXN1 AUTS2 AXIN1 B3GALT6 B4GALT2 BACE2
BCAR1 BCL2L13 BCL3 BCL9 BHLHE40 BRD1 BRD2 BYSL CAMSAP1 CAPN15 CARS1 CARS2 CCN1 CDC42EP3 CDK13 CEP131 CEP68 CHD6 CHST3 CIC CISD3 CITED2 CLEC16A CLIP1 CPNE2
CREBBP CREBZF DAB2IP DAPK3 DDIT4 DDX27 DDX49 DDX56 DGKD DIDO1 DIPK1B DNAJA3 DNAJC4 DUS3L DUSP1 DUSP7 E2F4 EEF1AKMT4 EHD4 EHMT1 ELL EP300 EPHA2 EPS15L1 FAM193A
FAM53C FARSA FAU FEM1A FLCN FNBP4 FOXO3 FRMD6 FXR2 GADD45A GADD45B GATAD2B GGA3 GIGYF2 GNA13 GOLGA3 GPATCH2L GPRC5A GRAMD1A GRAMD4 GRK6 GSE1 GTF2H4 GTF3C4 HAUS8
HIRA HMGXB3 HPS6 ID1 IER3 IER5 IFFO2 IFI6 IL11 IL4R ILKAP IMP3 ING1 INHBA INTS5 IP6K1 IPO4 IRF1 IRF9 IRGQ IRS2 ISG15 ISG20L2 ITPRID2 IWS1
JUN KANSL1 KAT6A KAT8 KATNB1 KDM2A KDM4B KDM6B KLF10 KLF6 KLF7 KLHL21 KLHL26 KMT2B KMT2D KMT5A KRT80 L1CAM LAMA4 LARP1 LDLR LIF LMCD1 LMF1 LMTK2
LPCAT1 LRFN4 LRP8 MAFF MAML1 MAP2K3 MAP2K7 MARCHF9 MARK2 MARK3 MAU2 MBD6 MED17 MED27 MEF2D MIB2 MICAL1 MID1IP1 MORC2 MRTFA MSL2 MTA1 MTMR3 MTSS2 MUL1
MYC NCOA5 NELFA NEURL3 NFKB1 NFKB2 NFKBIA NFKBIL1 NFKBIZ NGF NOA1 NOB1 NOC4L NOP14 NOP56 NOTCH1 NSD2 NUAK1 NUAK2 NUP50 OPTN PANK2 PC PDLIM2 PDLIM4
PDZD8 PFKFB3 PGS1 PHC2 PHF1 PHF12 PHF2 PHOSPHO1 PI4KB PIAS4 PID1 PIK3CD PIM1 PIM3 PISD PLAUR PLCG1 PLEKHM2 PLK2 PMAIP1 PML POC1A PODXL POLR1E PPM1D
PPP1R12A PPP1R15A PPP1R15B PPP1R18 PPP1R3B PPP4R3A PRICKLE2 PRR14 PSMG3 PTPN14 PURB RAB20 RAB24 RAD54L2 RAPGEF1 RASSF1 RBM15 RBM33 RDH13 RERE REXO1 REXO4 RGS19 RHBDF2 RHOBTB2
RHPN2 RILPL1 RIN1 RMDN3 RNF166 RNF216 RNF217 RPL27 RPLP2 RPS14 RREB1 RRP12 RRP9 RRS1 RTL6 RUFY1 S100A4 SART3 SBNO2 SCAF4 SEMA4B SEMA4C SEMA7A SERTAD2 SERTAD3
SESN2 SETD1A SFSWAP SH3BP5 SH3BP5L SH3RF1 SIRT7 SLC25A22 SLC30A1 SLC38A5 SLC3A2 SLC7A6OS SLCO4A1 SMAD7 SMIM12 SNTB1 SNX8 SOCS3 SOCS6 SPECC1 SPEN SPPL3 SPRY2 SRC SRF
SRRT STARD13 STK40 STX5 SUGP1 SURF2 TAB1 TACO1 TADA2B TAP1 TBC1D22B TBL2 TEAD4 TFAP4 TGFA TGFBR2 TGFBRAP1 TGIF2 THAP3 THNSL2 TIMM44 TLNRD1 TMEM201 TMEM222 TNFAIP3
TNFRSF10B TNFRSF1A TNIP2 TOP3A TPRA1 TRAF2 TRAF4 TRAK1 TRIB1 TRIM11 TRIM26 TRIM35 TRIM4 TRIO TRIP10 TSC22D2 TSPAN15 TSPYL4 TTC28 TTC7B TUFT1 TXNDC11 UBE2O UBN1 UCK2
UCKL1 UNK URGCP USF1 VPS18 WDR33 WDR4 WDR74 WIZ XBP1 XPO6 XRCC1 XXYLT1 YARS2 YOD1 YTHDF1 ZBED4 ZBTB10 ZBTB18 ZBTB7A ZC3HAV1 ZFHX3 ZFP36 ZMIZ2 ZMYND8
ZNF205 ZNF282 ZNF316 ZNF367 ZNF385A ZNF394 ZNF496 ZNF574 ZNF598 ZNF609 ZNF746 ZXDC
